Organism: Homo sapiens
Source: Enrichr library DepMap WG CRISPR Screens Broad CellLines 2019
Set type: genes whose CRISPR knockout reduces the fitness of a cancer cell line
Resource: https://depmap.org/

Genes (373):
SLMAP, PI4KB, NFIB, JAK3, LCMT1, MEMO1, H2AC18, ANKRD11, STAMBP, PIGH, COX18, TAF1A, LIMS1, PSRC1, ANKS6, LARP4, PAXIP1, DPH1, LIN52, NSMCE4A, MRPL51, TRMT10C, DDX39B, MEA1, NDUFB7,
RAD54L2, BCDIN3D, ARHGAP23, ELOF1, RSAD1, NRBF2, ITGAV, ESYT1, CEPT1, PTAR1, JUNB, PLIN3, DPPA5, CWC25, TWF1, PTDSS1, ITGA4, CYP4F11, REXO2, RAB10, SUCO, HIPK1, OVCA2, RAB18, TSSK4,
RCOR2, WBP1L, POLE3, ATXN7L3, GABPB1, HNRNPUL2, XPR1, VPS16, MYL9, PROCA1, WBP4, DPPA2, SYT15, FAM89B, COA5, FOXO1, SLC2A1, CCDC124, ARHGEF7, KIF20B, SREBF1, DHX35, PTTG1, PALB2, RFK,
DOLPP1, POLQ, WDR83, NCOA4, TXN2, BLTP2, POTEM, PDS5A, CHTF18, KIF20A, SLC4A7, UMPS, NBPF15, MICOS13, UBE2Q1, BTNL9, MRPL48, COA6, RAB35, WASHC3, TMA7, TMEM240, TRIM43, TIPRL, ANKRD17,
UIMC1, ACTR3, TRIM41, UXS1, SLC3A2, MRPL24, BRAT1, PIP5K1A, AKR7A3, STN1, LYZL4, MED24, SLC9A3, SSH2, MYLIP, CEP55, ELMO2, ARHGAP5, RBM18, GATAD2A, ADNP, OR4N5, ACTG1, H2BC21, FAM219A,
AMY2A, IQCN, CDK12, KIF22, TRIP13, SAMD12, CCL27, MATR3, KIAA1143, ZNRD2, QRICH1, BIRC6, TYMS, TPM2, LTB4R, GPAT2, GPR137, EHBP1L1, AHCYL1, SLC4A5, RPIA, AP1G2, SYNPO2L, MARCKS, WASHC2C,
MBD3L2, TRMU, CRACDL, S100A11, USP19, CDK4, WARS2, PKDREJ, CWF19L1, COPS9, EAPP, ASF1B, TAPT1, NGDN, DLST, COIL, ATP6V0D1, USE1, FTH1, NSUN4, MRPL23, BCL2L2, UAP1, PAICS, KCNK4,
FBXW11, C3orf38, YPEL1, C16orf95, UBE2O, MYO18A, ITGB5, ENDOD1, POTEI, TROAP, PPCDC, ALOX15, SLC25A28, AMD1, GPR61, PPFIA1, ATIC, OR6C6, RPP25L, CAND1, DIP2B, MYBPHL, REC8, SPPL2C, IRF2BP2,
PIK3CA, GOLGA6L6, FH, SUGP2, MSL1, CTDNEP1, CDH24, MAD2L1BP, BBLN, FITM2, ARPP19, COXFA4L2, C19orf25, OR4N2, HES5, WASHC5, PPP1R3E, UBE4B, PIGS, CCS, TNPO1, SEZ6, TRPV2, SCAF4, FGFR1OP2,
HS6ST1, TGIF1, TRIM49C, TEF, ATXN10, RBM5, CCNB1IP1, USP14, PDCD6IP, ABCD4, PPM1J, VPS36, KPNA6, CCDC144NL, PCED1B, SPINT1, TMEM69, CEP97, TUBA1A, ZNF511, BAK1, PTP4A1, DPH2, PPME1, KLF16,
RAB11A, TFAP2C, UQCC1, ZNF133, CCDC43, CREB3, CAMLG, PXN, RNH1, RAC3, MMACHC, SIGMAR1, PBLD, OR7G3, EP300, SLBP, TUSC2, CSH2, MTHFD1, BORCS8, TM9SF2, RBM4, CD2BP2, UQCC2, SNRPB2,
TENT4B, RPUSD4, SAP130, BRIP1, NMNAT1, CEP72, PGLS, EPC2, VPS37C, CACNA1A, ATP23, EXT1, THAP7, ARHGAP29, DPH7, GTSE1, MKRN2OS, TBL1XR1, LTB4R2, TPPP, KHDC4, CMIP, ATG4D, RNF115, NSD1,
TPH2, SNRPA, PFAS, HNRNPF, GGNBP2, MAPRE1, LST1, CTTN, MRPL22, OS9, TEPSIN, TSSK6, CDC42EP2, GFPT1, ARMC6, TIPARP, RHEB, TMCO6, STRA13, XRCC1, MRPL44, CTNND1, EPC1, DCPS, ADSS2,
PPP1R14B, RBX1, SRD5A3, ZNF816, UCHL5, MCRS1, OGDH, H2AC14, MRPL1, GGT1, MOK, HOXC13, ILK, RANBP3, TRAF4, PDE12, DESI1, ARMC5, OR5L2, IPPK, PLEKHM2, EAF1, NDUFS3, CCDC137, C19orf38,
DOCK6, PAGR1, FOXRED2, CAD, TREML2, ZC3HC1, C19orf67, TMED10, MIEN1, RBM23, NIPBL, KCTD10, TSC22D2, FBXL12, NDUFB9, RANBP1, FPGS, NHEJ1, KRT17, CEP68, GTF2H2, AARD, TESK1

Gene list: HCC1954
